Cell type: Alpha cells, Pancreas
Species: Homo sapiens
Database: ScType database
Tissue: Pancreas

Expressed markers (41):
ALDH1A1, ARX, CHGA, CRYBA2, DPP4, F10, FAP, FEV, GC, GCG, IRX1, IRX2, KCNK16, KLHL41, LDB2, MAFB, NEUROD1, NKX2-2, NKX6-1, PAX6, PCSK1, PCSK2, PEMT, PGR, PLCE1,
POU3F4, PRRG2, PTGER3, PYY, RESP18, RFX6, SCGB2A1, SCGN, SH3GL2, SLC30A8, SLC38A5, SMARCA1, SMIM24, TM4SF4, TTR, UCP2
